GO term: bicarbonate transport
Species: Xenopus laevis
Database: Gene Ontology annotations
Description: The directed movement of bicarbonate into, out of or within a cell, or between cells, by means of some agent such as a transporter or pore.
Identifier: GO:0015701
Synonyms: hydrogencarbonate transport
Parent terms: is a transport
Aspect: biological process
Evidence codes: IEA electronic annotation; ISS sequence or structural similarity

Genes annotated directly (2):
- cftr.S (cystic fibrosis transmembrane conductance regulator S homeolog): acts upstream of or within, IEA
- cftr.L (cystic fibrosis transmembrane conductance regulator L homeolog): acts upstream of or within, ISS; IEA
